Compound: Icatibant
Species: Homo sapiens
Database: DSigDB
Evidence: text mining of abstracts

Genes named with it (7):
- ACE (angiotensin I converting enzyme): PMID 22100478, 22936825, 21978477, 20922352, 21454034, 22552531
- AGT (angiotensinogen): PMID 20504911, 20922352, 24903104, 20164447, 24041944, 24420538
- FOXH1 (forkhead box H1): PMID 24111645, 23249729, 23249729, 20030426, 20030426, 20818888
- HK1 (hexokinase 1): PMID 20423841, 20602665, 23662043, 21959973, 22435954, 22794695
- KNG1 (kininogen 1): PMID 20307535, 20045188, 21400938, 23167682, 23393928, 23390491
- SERPING1 (serpin family G member 1): PMID 23282868, 22584193, 24983261, 21262093, 22935756, 23249729
- TXN (thioredoxin): PMID 23406928, 22935756, 23776358, 23866957, 20667117
